Gene list: TG(20:2n6/20:0/22:2(13Z,16Z))
Species: Homo sapiens
Database: Harmonizome dataset HMDB Metabolites of Enzymes
Link: http://www.hmdb.ca/metabolites/HMDB53319
Set type: metabolite
Association: protein-metabolite associations by manual literature curation
Measurement: association by literature curation

Genes (34):
APOA1, APOA4, APOA5, APOB, APOC3, APOE, CD36, CEL, CES1, CETP, CPT1A, CPT1B, CPT2, DGAT1, DGAT2, LIPA, LIPC, LIPE, LIPF, LIPG, LPL, MGLL, MOGAT1, MOGAT2, MOGAT3,
MTTP, P4HB, PLB1, PNLIP, PNLIPRP1, PNLIPRP2, PNPLA3, PNPLA4, SLC27A1
